# folic acid metabolic process

Organism: Pseudomonas aeruginosa PAO1
Source: Gene Ontology annotations
Aspect: biological process
Evidence codes: IBA biological aspect of ancestor

The chemical reactions and pathways involving folic acid, pteroylglutamic acid. Folic acid is widely distributed as a member of the vitamin B complex and is essential for the synthesis of purine and pyrimidines.

Genes annotated directly (1):
- folA (dihydrofolate reductase): involved in, IBA

Further genes annotated to more specific terms (2):
- folB (dihydroneopterin aldolase)
- pabC (4-amino-4-deoxychorismate lyase)

Identifier: GO:0046655
Synonyms: folate metabolic process; folate metabolism; folic acid metabolism; vitamin B9 metabolic process; vitamin B9 metabolism; vitamin M metabolic process
Parent terms: is a folic acid-containing compound metabolic process; is a dicarboxylic acid metabolic process
Child terms with annotated genes: folic acid biosynthetic process (2)
